Organism: Homo sapiens
Source: Enrichr library Rummagene transcription factors
Set type: gene sets mined from supplementary tables of open-access papers
Resource: https://rummagene.com/

Genes (12):
EFHD2, FCER1G, GMEB1, GPBP1L1, HES2, LRRN2, PLK3, SMIM12, SNX27, SRP9, THAP3, TXLNA

Gene list: PMC10361959-41419 2023 5985 MOESM1 ESM.pdf-875-HES2 HES2
Study: PMC10361959
